# embryonic eye morphogenesis

Organism: Danio rerio
Source: ZFIN single-gene phenotypes, by affected structure or process
Aspect: biological process

The process occurring in the embryo by which the anatomical structures of the post-embryonic eye are generated and organized.

Genes whose perturbation gives this phenotype (1):
- axin1 (axin 1): (disrupted) axin1<tm213/tm213> ZDB-PUB-080327-8

Further genes annotated to more specific terms (36):
- wdr43 (WD repeat domain 43)
- paf1 (PAF1 homolog, Paf1/RNA polymerase II complex component)
- vsx2 (visual system homeobox 2)
- tfap2a (transcription factor AP-2 alpha)
- sufu (suppressor of fused homolog (Drosophila))
- foxc1a (forkhead box C1a)
- eftud2 (elongation factor Tu GTP binding domain containing 2)
- draxina (dorsal inhibitory axon guidance protein a)
- pitx2 (paired-like homeodomain 2)
- fzd8a (frizzled class receptor 8a)
- mab21l2 (mab-21-like 2)
- hspa8 (heat shock protein 8)
- rbm24a (RNA binding motif protein 24a)
- sema6a (sema domain, transmembrane domain (TM), and cytoplasmic domain, (semaphorin) 6A)
- adamts16 (ADAM metallopeptidase with thrombospondin type 1 motif, 16)
- znf703 (zinc finger protein 703)
- slbp (stem-loop histone mRNA binding protein)
- rerea (arginine-glutamic acid dipeptide (RE) repeats a)
- lum (lumican)
- znf503 (zinc finger protein 503)
- traf4a (tnf receptor-associated factor 4a)
- ntn1a (netrin 1a)
- pax2a (paired box 2a)
- tln1 (talin 1)
- lama1 (laminin subunit alpha 1)
- rax (retina and anterior neural fold homeobox)
- alx1 (ALX homeobox 1)
- bicdl1 (BICD family like cargo adaptor 1)
- lamb1a (laminin subunit beta 1a)
- emx2 (empty spiracles homeobox 2)
- rarga (retinoic acid receptor gamma a)
- sema6ca (sema domain, transmembrane domain (TM), and cytoplasmic domain, (semaphorin) 6Ca)
- foxd3 (forkhead box D3)
- plxna2 (plexin A2)
- plxna1a (plexin A1a)
- efnb2a (ephrin B2a)

Identifier: GO:0048048
Parent terms: is a embryonic organ morphogenesis; is a eye morphogenesis
Child terms with annotated genes: embryonic camera-type eye morphogenesis (36)
